propionate catabolic process
Aspergillus nidulans FGSC A4, Gene Ontology annotations

The chemical reactions and pathways resulting in the breakdown of propionate, the anion derived from propionic acid.

Identifier: GO:0019543
Synonyms: propionate breakdown; propionate catabolism; propionate degradation
Parent terms: is a propionate metabolic process; is a short-chain fatty acid catabolic process
Aspect: biological process
Evidence codes: IBA biological aspect of ancestor; IDA direct assay; IEA electronic annotation; IEP expression pattern; IGI genetic interaction; IMP mutant phenotype

Genes annotated directly (4):
- ANIA_06639 (putative 2-methylcitrate dehydratase mcdB): involved in, IEA
- coaT (acetyl-CoA hydrolase ACH1): acts upstream of or within, IDA PMID:18331473; IGI with AspGD:ASPL0000001166 PMID:18331473; IMP PMID:18331473
- mclA: involved in, IBA; IEA
- mcsA (citrate (Si)-synthase mcsA): involved in, IDA PMID:10712680; IEA | acts upstream of or within, IEP PMID:15066039; IMP PMID:10712680
